Organism: Nakaseomyces glabratus CBS 138
Source: Candida Genome Database phenotype annotations (part 8 of 9)
Aspect: observable

Genes whose perturbation gives this phenotype, continued:
- RSM10: null, haploid, systematic mutation set PMID:32819971
- RSM18: null, haploid, systematic mutation set PMID:32819971
- RSM19: null, haploid, systematic mutation set PMID:32819971
- RSM22 (tRNA methyltransferase RSM22): null, haploid, systematic mutation set PMID:32819971
- RSM23: null, haploid, systematic mutation set PMID:32819971
- RSM24: null, haploid, systematic mutation set PMID:32819971
- RSM25: null, haploid, systematic mutation set PMID:32819971
- RSM26: null, haploid, systematic mutation set PMID:32819971
- RSM27: null, haploid, systematic mutation set PMID:32819971
- RSM28 (mitochondrial 37S ribosomal protein mS46 RSM28): null, haploid, systematic mutation set PMID:32819971
- RSM7 (mitochondrial 37S ribosomal protein uS7m): null, haploid, systematic mutation set PMID:32819971
- RSN1: null, haploid, systematic mutation set PMID:32819971
- RSO55: null, haploid, systematic mutation set PMID:32819971
- RSR1: null, haploid, systematic mutation set PMID:32819971
- RTA1: null, haploid, systematic mutation set PMID:32819971
- RTC1: null, haploid, systematic mutation set PMID:32819971
- RTC3: null, haploid, systematic mutation set PMID:32819971
- RTC4: null, haploid, systematic mutation set PMID:32819971
- RTC5: null, haploid, systematic mutation set PMID:32819971
- RTC6: null, haploid, systematic mutation set PMID:32819971
- RTF1: null, haploid, systematic mutation set PMID:32819971
- RTG1: null, haploid, systematic mutation set PMID:32819971
- RTG2: null, haploid, systematic mutation set PMID:32819971
- RTG3: null, haploid, systematic mutation set PMID:32819971
- RTK1: null, haploid, systematic mutation set PMID:32819971
- RTN1: null, haploid, systematic mutation set PMID:32819971
- RTR1: null, haploid, systematic mutation set PMID:32819971
- RTR2: null, haploid, systematic mutation set PMID:32819971
- RTS1: null, haploid, systematic mutation set PMID:32819971
- RTS3: null, haploid, systematic mutation set PMID:32819971
- RTT10: null, haploid, systematic mutation set PMID:32819971
- RTT101: null, haploid, systematic mutation set PMID:32819971
- RTT102: null, haploid, systematic mutation set PMID:32819971
- RTT103: null, haploid, systematic mutation set PMID:32819971
- RTT105 (Rtt105p): null, haploid, systematic mutation set PMID:32819971
- RTT106: null, haploid, classical genetics PMID:35413952; null, haploid, systematic mutation set PMID:32819971
- RTT109: null, haploid, systematic mutation set PMID:32819971
- RUB1: null, haploid, systematic mutation set PMID:32819971
- RUD3: null, haploid, systematic mutation set PMID:32819971
- RUP1: null, haploid, systematic mutation set PMID:32819971
- RVS167: null, haploid, systematic mutation set PMID:32819971
- RXT2: null, haploid, systematic mutation set PMID:32819971
- RXT3: null, haploid, systematic mutation set PMID:32819971
- SAC3: null, haploid, systematic mutation set PMID:32819971
- SAC6: null, haploid, systematic mutation set PMID:32819971
- SAC7: null, haploid, systematic mutation set PMID:32819971
- SAD1: null, haploid, systematic mutation set PMID:32819971
- SAE2: null, haploid, systematic mutation set PMID:32819971
- SAE3 (Sae3p): null, haploid, systematic mutation set PMID:32819971
- SAF1: null, haploid, systematic mutation set PMID:32819971
- SAG1: null, haploid, systematic mutation set PMID:32819971
- SAH1: null, haploid, systematic mutation set PMID:32819971
- SAK1: null, haploid, systematic mutation set PMID:32819971
- SAL1: null, haploid, systematic mutation set PMID:32819971
- SAL6: null, haploid, systematic mutation set PMID:32819971
- SAM1: null, haploid, systematic mutation set PMID:32819971
- SAM2: null, haploid, systematic mutation set PMID:32819971
- SAM37: null, haploid, systematic mutation set PMID:32819971
- SAN1: null, haploid, systematic mutation set PMID:32819971
- SAP155: null, haploid, systematic mutation set PMID:32819971
- SAP185 (Sap185p): null, haploid, systematic mutation set PMID:32819971
- SAS2: null, haploid, systematic mutation set PMID:32819971
- SAS3: null, haploid, systematic mutation set PMID:32819971
- SAS4: null, haploid, systematic mutation set PMID:32819971
- SAS5 (Sas5p): null, haploid, systematic mutation set PMID:32819971
- SAT4: null, haploid, systematic mutation set PMID:32819971
- SAW1: null, haploid, systematic mutation set PMID:32819971
- SAY1: null, haploid, systematic mutation set PMID:32819971
- SBA1: null, haploid, systematic mutation set PMID:32819971
- SBE2: null, haploid, systematic mutation set PMID:32819971
- SBE22: null, haploid, systematic mutation set PMID:32819971
- SBH1 (Arf family guanine nucleotide exchange factor SBH1): null, haploid, systematic mutation set PMID:32819971
- SBH2: null, haploid, systematic mutation set PMID:32819971
- SBP1: null, haploid, systematic mutation set PMID:32819971
- SCD6: null, haploid, systematic mutation set PMID:32819971
- SCJ1: null, haploid, systematic mutation set PMID:32819971
- SCM4: null, haploid, systematic mutation set PMID:32819971
- SCO1: null, haploid, systematic mutation set PMID:32819971
- SCO2: null, haploid, systematic mutation set PMID:32819971
- SCP1 (Scp1p): null, haploid, systematic mutation set PMID:32819971
- SCP120: null, haploid, systematic mutation set PMID:32819971
- SCP160: null, haploid, systematic mutation set PMID:32819971
- SCS2: null, haploid, systematic mutation set PMID:32819971
- SCS3: null, haploid, systematic mutation set PMID:32819971
- SCS7: null, haploid, systematic mutation set PMID:32819971
- SCT1: null, haploid, systematic mutation set PMID:32819971
- SCW11: null, haploid, systematic mutation set PMID:32819971
- SCW4: null, haploid, systematic mutation set PMID:32819971
- SCY1: null, haploid, systematic mutation set PMID:32819971
- SDC1: null, haploid, systematic mutation set PMID:32819971
- SDD2: null, haploid, systematic mutation set PMID:32819971
- SDD3: null, haploid, systematic mutation set PMID:32819971
- SDD4: null, haploid, systematic mutation set PMID:32819971
- SDH1: null, haploid, systematic mutation set PMID:32819971
- SDH2: null, haploid, systematic mutation set PMID:32819971
- SDH3: null, haploid, systematic mutation set PMID:32819971
- SDH4: null, haploid, systematic mutation set PMID:32819971
- SDH5: null, haploid, systematic mutation set PMID:32819971
- SDH6: null, haploid, systematic mutation set PMID:32819971
- SDH7: null, haploid, systematic mutation set PMID:32819971
- SDH8: null, haploid, systematic mutation set PMID:32819971
- SDS24: null, haploid, systematic mutation set PMID:32819971
- SDS3: null, haploid, systematic mutation set PMID:32819971
- SDT1: null, haploid, systematic mutation set PMID:32819971
- SEA4 (Sea4p): null, haploid, systematic mutation set PMID:32819971
- SEC13: null, haploid, systematic mutation set PMID:32819971
- SEC18 (AAA family ATPase SEC18): null, haploid, systematic mutation set PMID:32819971
- SEC22 (SNAP receptor SEC22): null, haploid, systematic mutation set PMID:32819971
- SEC23: null, haploid, systematic mutation set PMID:32819971
- SEC24: null, haploid, systematic mutation set PMID:32819971
- SEC28: null, haploid, systematic mutation set PMID:32819971
- SEC3: null, haploid, systematic mutation set PMID:32819971
- SEC34: null, haploid, systematic mutation set PMID:32819971
- SEC66: null, haploid, systematic mutation set PMID:32819971
- SEC72: null, haploid, systematic mutation set PMID:32819971
- SED1 (Sed1p): null, haploid, systematic mutation set PMID:32819971; null, haploid, classical genetics PMID:40973158
- SED4: null, haploid, systematic mutation set PMID:32819971
- SEF1: null, haploid, systematic mutation set PMID:32819971
- SEG1: null, haploid, systematic mutation set PMID:32819971
- SEH1: null, haploid, systematic mutation set PMID:32819971
- SEI1: null, haploid, systematic mutation set PMID:32819971
- SEP7: null, haploid, systematic mutation set PMID:32819971
- SER1: null, haploid, systematic mutation set PMID:32819971
- SER2: null, haploid, systematic mutation set PMID:32819971
- SER33: null, haploid, systematic mutation set PMID:32819971
- SET1: null, haploid, systematic mutation set PMID:32819971; null, haploid, classical genetics PMID:35471041; null, haploid, classical genetics PMID:36108742
- SET2: null, haploid, systematic mutation set PMID:32819971; null, haploid, classical genetics PMID:36108742
- SET3: null, haploid, systematic mutation set PMID:32819971; null, haploid, classical genetics PMID:36108742
- SET4: null, haploid, systematic mutation set PMID:32819971; null, haploid, classical genetics PMID:36108742
- SET5: null, haploid, systematic mutation set PMID:32819971; null, haploid, classical genetics PMID:36108742
- SET6: null, haploid, systematic mutation set PMID:32819971; null, haploid, classical genetics PMID:36108742
- SEY1: null, haploid, systematic mutation set PMID:32819971
- SFA1: null, haploid, systematic mutation set PMID:32819971
- SFB3: null, haploid, systematic mutation set PMID:32819971
- SFC1: null, haploid, systematic mutation set PMID:32819971
- SFG1: null, haploid, systematic mutation set PMID:32819971
- SFH1: null, haploid, systematic mutation set PMID:32819971
- SFH5: null, haploid, systematic mutation set PMID:32819971
- SFK1: null, haploid, systematic mutation set PMID:32819971
- SFL1: null, haploid, systematic mutation set PMID:32819971
- SFM1: null, haploid, systematic mutation set PMID:32819971
- SFP1: null, haploid, systematic mutation set PMID:32819971
- SFT2: null, haploid, systematic mutation set PMID:32819971
- SGA1: null, haploid, systematic mutation set PMID:32819971
- SGF11: null, haploid, classical genetics PMID:37844959; null, haploid, systematic mutation set PMID:32819971
- SGF29: null, haploid, systematic mutation set PMID:32819971
- SGF73: null, haploid, systematic mutation set PMID:32819971; null, haploid, classical genetics PMID:37844959
- SGM1: null, haploid, systematic mutation set PMID:32819971
- SGN1: null, haploid, systematic mutation set PMID:32819971
- SGO1: null, haploid, systematic mutation set PMID:32819971
- SGS1: null, haploid, systematic mutation set PMID:32819971
- SGT2: null, haploid, systematic mutation set PMID:32819971
- SHA3: null, haploid, systematic mutation set PMID:32819971
- SHB17: null, haploid, systematic mutation set PMID:32819971
- SHE1: null, haploid, systematic mutation set PMID:32819971
- SHE10: null, haploid, systematic mutation set PMID:32819971
- SHE2: null, haploid, systematic mutation set PMID:32819971
- SHE3: null, haploid, systematic mutation set PMID:32819971
- SHE4: null, haploid, systematic mutation set PMID:32819971
- SHE9: null, haploid, systematic mutation set PMID:32819971
- SHG1: null, haploid, systematic mutation set PMID:32819971
- SHM1: null, haploid, systematic mutation set PMID:32819971
- SHM2 (glycine hydroxymethyltransferase SHM2): null, haploid, systematic mutation set PMID:32819971
- SHO1: null, haploid, classical genetics, mutants also obtained in the BG2 and Cg2633 strain backgrounds PMID:17616630; null, haploid, systematic mutation set PMID:32819971
- SHP1: null, haploid, systematic mutation set PMID:32819971
- SHR3: null, haploid, systematic mutation set PMID:32819971
- SHR5: null, haploid, systematic mutation set PMID:32819971
- SHU1: null, haploid, systematic mutation set PMID:32819971
- SHU2: null, haploid, systematic mutation set PMID:32819971
- SHY1: null, haploid, systematic mutation set PMID:32819971
- SIC1: null, haploid, systematic mutation set PMID:32819971
- SIF2: null, haploid, systematic mutation set PMID:32819971
- SIL1 (Sil1p): null, haploid, systematic mutation set PMID:32819971
- SIN3: null, haploid, systematic mutation set PMID:32819971
- SIP1: null, haploid, systematic mutation set PMID:32819971
- SIP3 (Sip3p): null, haploid, systematic mutation set PMID:32819971
- SIP5 (Sip5p): null, haploid, systematic mutation set PMID:32819971
- SIR2: null, haploid, classical genetics PMID:18836091; null, haploid, systematic mutation set PMID:32819971
- SIR3: null, haploid, classical genetics PMID:18836091; null, haploid, systematic mutation set PMID:32819971; null, haploid, classical genetics PMID:15686568
- SIR4: null, haploid, systematic mutation set PMID:32819971; null, haploid, classical genetics PMID:18836091; null, haploid, classical genetics PMID:15686569
- SIS1: null, haploid, systematic mutation set PMID:32819971
- SIS2: null, haploid, systematic mutation set PMID:32819971
- SIT1: null, haploid, systematic mutation set PMID:32819971
- SIT4: null, haploid, systematic mutation set PMID:32819971
- SIW14: null, haploid, systematic mutation set PMID:32819971
- SIZ1 (SUMO ligase SIZ1): null, haploid, systematic mutation set PMID:32819971
- SKA1: null, haploid, systematic mutation set PMID:32819971
- SKG6: null, haploid, systematic mutation set PMID:32819971
- SKI2: null, haploid, systematic mutation set PMID:32819971
- SKI3: null, haploid, systematic mutation set PMID:32819971
- SKI7: null, haploid, systematic mutation set PMID:32819971
- SKI8: null, haploid, systematic mutation set PMID:32819971
- SKN1: null, haploid, classical genetics PMID:35887407; null, haploid, systematic mutation set PMID:32819971
- SKN7: null, haploid, classical genetics PMID:21156173; null, haploid, classical genetics PMID:19693686; null, haploid, systematic mutation set PMID:32819971
- SKO1: null, haploid, systematic mutation set PMID:32819971
- SKP2: null, haploid, systematic mutation set PMID:32819971
- SKS1: null, haploid, systematic mutation set PMID:32819971
- SKT5: null, haploid, systematic mutation set PMID:32819971
- SKY1 (serine/threonine protein kinase SKY1): null, haploid, systematic mutation set PMID:32819971
- SLA1: null, haploid, systematic mutation set PMID:32819971
- SLA2: null, haploid, systematic mutation set PMID:32819971
- SLC1: null, haploid, systematic mutation set PMID:32819971
- SLD7 (Sld7p): null, haploid, systematic mutation set PMID:32819971
- SLG1: null, haploid, systematic mutation set PMID:32819971
- SLH1 (RNA helicase): null, haploid, systematic mutation set PMID:32819971
- SLI1: null, haploid, systematic mutation set PMID:32819971
- SLK19: null, haploid, systematic mutation set PMID:32819971
- SLM1: null, haploid, systematic mutation set PMID:32819971
- SLM2: null, haploid, systematic mutation set PMID:32819971
- SLM3: null, haploid, systematic mutation set PMID:32819971
- SLM4: null, haploid, systematic mutation set PMID:32819971
- SLM5: null, haploid, systematic mutation set PMID:32819971
- SLO1: null, haploid, systematic mutation set PMID:32819971
- SLS1: null, haploid, systematic mutation set PMID:32819971
- SLT2: null, haploid, systematic mutation set PMID:32819971; null, haploid, classical genetics PMID:21832071; null, haploid, classical genetics PMID:23382685; 2 more
- SLX1 (endonuclease): null, haploid, systematic mutation set PMID:32819971
- SLX4: null, haploid, systematic mutation set PMID:32819971
- SLX8: null, haploid, systematic mutation set PMID:32819971
- SLX9: null, haploid, systematic mutation set PMID:32819971
- SLY41: null, haploid, systematic mutation set PMID:32819971
- SMA2: null, haploid, systematic mutation set PMID:32819971
- SMC1: null, haploid, systematic mutation set PMID:32819971
- SMD1: null, haploid, systematic mutation set PMID:32819971
- SMF1: null, haploid, systematic mutation set PMID:32819971
- SMF2 (divalent metal ion transporter SMF2): null, haploid, systematic mutation set PMID:32819971
- SMF3: null, haploid, systematic mutation set PMID:32819971
- SMK1: null, haploid, systematic mutation set PMID:32819971
- SML1: null, haploid, systematic mutation set PMID:32819971
- SMM1: null, haploid, systematic mutation set PMID:32819971
- SMN1: null, haploid, systematic mutation set PMID:32819971
- SMP1: null, haploid, systematic mutation set PMID:32819971
- SMT1: null, haploid, systematic mutation set PMID:32819971
- SMT3: null, haploid, systematic mutation set PMID:32819971
- SMU2: null, haploid, systematic mutation set PMID:32819971
- SMY1: null, haploid, systematic mutation set PMID:32819971
- SMY2: null, haploid, systematic mutation set PMID:32819971
- SNA2: null, haploid, systematic mutation set PMID:32819971
- SNA4: null, haploid, systematic mutation set PMID:32819971
- SNC1: null, haploid, systematic mutation set PMID:32819971
- SNC2: null, haploid, systematic mutation set PMID:32819971
- SND1: null, haploid, systematic mutation set PMID:32819971
- SND2: null, haploid, systematic mutation set PMID:32819971
- SNF1: null, haploid, classical genetics PMID:8945576; null, haploid, systematic mutation set PMID:32819971
- SNF11: null, haploid, systematic mutation set PMID:32819971
- SNF2: null, haploid, classical genetics PMID:35413952; null, haploid, classical genetics PMID:22426249
- SNF3: null, haploid, classical genetics PMID:26648919; null, haploid, systematic mutation set PMID:32819971
- SNF4: null, haploid, systematic mutation set PMID:32819971
- SNF5: null, haploid, systematic mutation set PMID:32819971
- SNF6: null, haploid, classical genetics PMID:22426249; null, haploid, systematic mutation set PMID:32819971
- SNF7: null, haploid, systematic mutation set PMID:32819971
- SNG1: null, haploid, systematic mutation set PMID:32819971
- SNL1: null, haploid, systematic mutation set PMID:32819971
- SNN1: null, haploid, systematic mutation set PMID:32819971
- SNP1 (U1 snRNP complex subunit SNP1): null, haploid, systematic mutation set PMID:32819971
- SNP3: null, haploid, systematic mutation set PMID:32819971
- SNQ2: null, haploid, classical genetics PMID:18312269; null, haploid, systematic mutation set PMID:32819971; null, haploid, classical genetics PMID:35038899
- SNT1: null, haploid, systematic mutation set PMID:32819971
- SNT309: null, haploid, systematic mutation set PMID:32819971
- SNU66: null, haploid, systematic mutation set PMID:32819971
- SNU71 (Snu71p): null, haploid, systematic mutation set PMID:32819971
- SNX3: null, haploid, systematic mutation set PMID:32819971
- SNX4: null, haploid, systematic mutation set PMID:32819971
- SNX41 (Snx41p): null, haploid, systematic mutation set PMID:32819971
- SOD1: null, haploid, systematic mutation set PMID:32819971; null, haploid, classical genetics PMID:21156173
- SOD2: null, haploid, systematic mutation set PMID:32819971
- SOH1: null, haploid, systematic mutation set PMID:32819971
- SOK1: null, haploid, systematic mutation set PMID:32819971
- SOL1: null, haploid, systematic mutation set PMID:32819971
- SOL2: null, haploid, systematic mutation set PMID:32819971
- SOL3: null, haploid, systematic mutation set PMID:32819971
- SOM1: null, haploid, systematic mutation set PMID:32819971
- SOP4 (Sop4p): null, haploid, systematic mutation set PMID:32819971
- SOV1: null, haploid, systematic mutation set PMID:32819971
- SPA2: null, haploid, systematic mutation set PMID:32819971
- SPC1: null, haploid, systematic mutation set PMID:32819971
- SPC2: null, haploid, systematic mutation set PMID:32819971
- SPE4: null, haploid, systematic mutation set PMID:32819971
- SPF1: null, haploid, systematic mutation set PMID:32819971
- SPG1 (Spg1p): null, haploid, systematic mutation set PMID:32819971
- SPG4: null, haploid, systematic mutation set PMID:32819971
- SPI1: null, haploid, systematic mutation set PMID:32819971
- SPO1: null, haploid, systematic mutation set PMID:32819971
- SPO11 (DNA topoisomerase (ATP-hydrolyzing)): null, haploid, systematic mutation set PMID:32819971
- SPO12: null, haploid, systematic mutation set PMID:32819971
- SPO16: null, haploid, systematic mutation set PMID:32819971
- SPO19: null, haploid, systematic mutation set PMID:32819971
- SPO21: null, haploid, systematic mutation set PMID:32819971
- SPO22: null, haploid, systematic mutation set PMID:32819971
- SPO24: null, haploid, systematic mutation set PMID:32819971
- SPO7 (Nem1-Spo7 phosphatase regulatory subunit SPO7): null, haploid, systematic mutation set PMID:32819971
- SPO72: null, haploid, systematic mutation set PMID:32819971
- SPO75 (Spo75p): null, haploid, systematic mutation set PMID:32819971
- SPO77: null, haploid, systematic mutation set PMID:32819971
- SPP1: null, haploid, classical genetics PMID:35471041; null, haploid, systematic mutation set PMID:32819971; null, haploid, classical genetics PMID:33318139
- SPR1: null, haploid, systematic mutation set PMID:32819971
- SPR28 (septin SPR28): null, haploid, systematic mutation set PMID:32819971
- SPR3: null, haploid, systematic mutation set PMID:32819971
- SPR6: null, haploid, systematic mutation set PMID:32819971
- SPS1: null, haploid, systematic mutation set PMID:32819971
- SPS100: null, haploid, systematic mutation set PMID:32819971
- SPS19: null, haploid, systematic mutation set PMID:32819971
- SPS2: null, haploid, systematic mutation set PMID:32819971
- SPS22: null, haploid, systematic mutation set PMID:32819971
- SPT2: null, haploid, systematic mutation set PMID:32819971
- SPT4: null, haploid, systematic mutation set PMID:32819971
- SPT7: null, haploid, systematic mutation set PMID:32819971
- SPT8 (SAGA complex subunit SPT8): null, haploid, classical genetics PMID:33318139; null, haploid, systematic mutation set PMID:32819971
- SQS1: null, haploid, systematic mutation set PMID:32819971
- SRB6: null, haploid, systematic mutation set PMID:32819971
- SRB8: null, haploid, systematic mutation set PMID:32819971
- SRB9: null, haploid, systematic mutation set PMID:32819971
- SRC1: null, haploid, systematic mutation set PMID:32819971
- SRF1 (phospholipase D regulator): null, haploid, systematic mutation set PMID:32819971
- SRL1: null, haploid, systematic mutation set PMID:32819971
- SRL4: null, haploid, systematic mutation set PMID:32819971
- SRO7: null, haploid, systematic mutation set PMID:32819971
- SRO9: null, haploid, systematic mutation set PMID:32819971
- SRP54: null, haploid, systematic mutation set PMID:32819971
- SRS2: null, haploid, systematic mutation set PMID:32819971
- SRT1: null, haploid, systematic mutation set PMID:32819971
- SRX1 (sulfiredoxin): null, haploid, systematic mutation set PMID:32819971
- SSA1: null, haploid, systematic mutation set PMID:32819971
- SSA3: null, haploid, systematic mutation set PMID:32819971
- SSB1: null, haploid, classical genetics PMID:39863615; null, haploid, systematic mutation set PMID:32819971
- SSB2: null, haploid, systematic mutation set PMID:32819971; null, haploid, classical genetics PMID:39863615
- SSD1: null, haploid, systematic mutation set PMID:32819971
- SSH1: null, haploid, systematic mutation set PMID:32819971
- SSH4: null, haploid, systematic mutation set PMID:32819971
- SSK1: null, haploid, systematic mutation set PMID:32819971
- SSK2: null, haploid, systematic mutation set PMID:32819971; null, haploid, classical genetics, the ATCC2001/CBS138 genome is reported to carry a nonfunctional truncated ssk2-1 allele PMID:17616630
- SSN3: null, haploid, systematic mutation set PMID:32819971
- SSN8: null, haploid, systematic mutation set PMID:32819971
- SSO2: null, haploid, systematic mutation set PMID:32819971
- SSP1 (Ssp1p): null, haploid, systematic mutation set PMID:32819971
- SSP120: null, haploid, systematic mutation set PMID:32819971
- SSP2 (Ssp2p): null, haploid, systematic mutation set PMID:32819971
- SSQ1: null, haploid, systematic mutation set PMID:32819971
- SSR1: null, haploid, systematic mutation set PMID:32819971; null, haploid, classical genetics PMID:24987864
- SST2: null, haploid, systematic mutation set PMID:32819971
- SSU1: null, haploid, systematic mutation set PMID:32819971
- SSY1: null, haploid, systematic mutation set PMID:32819971
- SSY5: null, haploid, systematic mutation set PMID:32819971
- STB1: null, haploid, systematic mutation set PMID:32819971
- STB2: null, haploid, systematic mutation set PMID:32819971
- STB3 (Stb3p): null, haploid, systematic mutation set PMID:32819971
- STB5: null, haploid, systematic mutation set PMID:32819971; null, haploid, classical genetics PMID:24657903; null, homozygous diploid, classical genetics PMID:23229483
- STB6: null, haploid, systematic mutation set PMID:32819971
- STD1: null, haploid, systematic mutation set PMID:32819971
- STE11: null, haploid, systematic mutation set PMID:32819971
- STE12: null, haploid, classical genetics PMID:14622417; null, haploid, systematic mutation set PMID:32819971
- STE12B: null, haploid, systematic mutation set PMID:32819971
- STE13: null, haploid, systematic mutation set PMID:32819971
- STE14: null, haploid, systematic mutation set PMID:32819971
- STE18: null, haploid, systematic mutation set PMID:32819971
- STE2: null, haploid, systematic mutation set PMID:32819971
- STE20: null, haploid, systematic mutation set PMID:32819971; null, haploid, classical genetics PMID:15164359
- STE23: null, haploid, systematic mutation set PMID:32819971
- STE24: null, haploid, systematic mutation set PMID:32819971
- STE3: null, haploid, systematic mutation set PMID:32819971
- STE4 (G protein subunit beta): null, haploid, systematic mutation set PMID:32819971
- STE5: null, haploid, systematic mutation set PMID:32819971
- STE50: null, haploid, systematic mutation set PMID:32819971
- STE6 (ATP-binding cassette a-factor transporter STE6): null, haploid, systematic mutation set PMID:32819971
- STE7: null, haploid, systematic mutation set PMID:32819971
- STF1 (ATPase-binding protein): null, haploid, systematic mutation set PMID:32819971
- STF2: null, haploid, systematic mutation set PMID:32819971
- STI1: null, haploid, systematic mutation set PMID:32819971
- STM1: null, haploid, systematic mutation set PMID:32819971
- STP1: null, haploid, systematic mutation set PMID:32819971
- STP2: null, haploid, systematic mutation set PMID:32819971
- STP4: null, haploid, systematic mutation set PMID:32819971
- STR2: null, haploid, systematic mutation set PMID:32819971
- STR3: null, haploid, systematic mutation set PMID:32819971
- STV1: null, haploid, systematic mutation set PMID:32819971
- SUB1: null, haploid, systematic mutation set PMID:32819971
- SUE1: null, haploid, systematic mutation set PMID:32819971
- SUL2: null, haploid, systematic mutation set PMID:32819971
- SUM1: null, haploid, systematic mutation set PMID:32819971
- SUN4: null, haploid, systematic mutation set PMID:32819971
- SUN41: null, haploid, systematic mutation set PMID:32819971
- SUR2: null, haploid, systematic mutation set PMID:32819971
- SUR4: null, haploid, systematic mutation set PMID:32819971
- SUR7 (Sur7p): null, haploid, systematic mutation set PMID:32819971
- SUS1: null, haploid, systematic mutation set PMID:32819971; null, haploid, classical genetics PMID:37844959
- SUT1: null, haploid, systematic mutation set PMID:32819971
- SUT2 (Sut2p): null, haploid, classical genetics PMID:24657903; null, haploid, systematic mutation set PMID:32819971
- SUV3: null, haploid, systematic mutation set PMID:32819971
- SVF1 (Svf1p): null, haploid, systematic mutation set PMID:32819971
- SVL3 (Svl3p): null, haploid, systematic mutation set PMID:32819971
- SVP26: null, haploid, systematic mutation set PMID:32819971
- SWA2: null, haploid, systematic mutation set PMID:32819971
- SWC3: null, haploid, systematic mutation set PMID:32819971
- SWC5: null, haploid, systematic mutation set PMID:32819971
- SWC7: null, haploid, systematic mutation set PMID:32819971
- SWD1: null, haploid, classical genetics PMID:35471041; null, haploid, systematic mutation set PMID:32819971
- SWD3: null, haploid, systematic mutation set PMID:32819971
- SWE1: null, haploid, systematic mutation set PMID:32819971
- SWF1: null, haploid, systematic mutation set PMID:32819971
- SWH1: null, haploid, systematic mutation set PMID:32819971
- SWI5: null, haploid, systematic mutation set PMID:32819971
- SWI6: null, haploid, systematic mutation set PMID:32819971
- SWM1: null, haploid, systematic mutation set PMID:32819971
- SWP82: null, haploid, systematic mutation set PMID:32819971
- SWR1: null, haploid, systematic mutation set PMID:32819971
- SWS2: null, haploid, systematic mutation set PMID:32819971
- SWT1: null, haploid, systematic mutation set PMID:32819971
- SWT21: null, haploid, systematic mutation set PMID:32819971
- SXM1: null, haploid, systematic mutation set PMID:32819971
- SYC1: null, haploid, systematic mutation set PMID:32819971
- SYF1: null, haploid, systematic mutation set PMID:32819971
- SYF2: null, haploid, systematic mutation set PMID:32819971
- SYG1: null, haploid, systematic mutation set PMID:32819971
- SYH1 (Syh1p): null, haploid, systematic mutation set PMID:32819971
- SYM1: null, haploid, systematic mutation set PMID:32819971
- SYN8: null, haploid, systematic mutation set PMID:32819971; null, haploid, classical genetics PMID:33644045
- SYO1 (Syo1p): null, haploid, systematic mutation set PMID:32819971
- SYP1: null, haploid, systematic mutation set PMID:32819971
- SYS1: null, haploid, systematic mutation set PMID:32819971
- SYT1 (Arf family guanine nucleotide exchange factor SYT1): null, haploid, systematic mutation set PMID:32819971
- TAD1: null, haploid, systematic mutation set PMID:32819971
- TAE1: null, haploid, systematic mutation set PMID:32819971
- TAF3 (Taf3p): null, haploid, systematic mutation set PMID:32819971
- TAF7: null, haploid, systematic mutation set PMID:32819971
- TAF8: null, haploid, systematic mutation set PMID:32819971
- TAG1: null, haploid, systematic mutation set PMID:32819971
- TAH1: null, haploid, systematic mutation set PMID:32819971
- TAL1: null, haploid, systematic mutation set PMID:32819971

Phenotype: viable
The ability to grow under standard growth conditions. For S. cerevisiae, this means that visible colonies are formed from single cells on complete glucose medium (YPD) plates at 30 deg C under normal atmospheric conditions.
Identifier: APO:0000113
Parent terms: is a essentiality
